Organism: Caenorhabditis elegans
Source: WormEnrichr library PPI Hubs BioGRID 2018
Set type: interaction partners of the named gene

Genes (18):
apc-11, C14C6.3, C39D10.7, cdk-1, clec-62, eef-1A.1, eif-2Balpha, F54D5.7, kat-1, lido-17, lin-45, M60.4, nhr-2, nhr-20, sel-11, tatn-1, ZC455.1, ZK1240.2

Gene set: cks-1
